Organism: Rattus norvegicus
Source: Gene Ontology annotations
Aspect: biological process
Evidence codes: IEP expression pattern; ISO sequence orthology

Genes annotated directly (5):
- Bcl11b (BCL11 transcription factor B): acts upstream of or within, ISO
- Fzd5 (frizzled class receptor 5): acts upstream of or within, ISO | involved in, ISO
- Klf4 (KLF transcription factor 4): acts upstream of or within, ISO
- Muc4 (mucin 4, cell surface associated): involved in, IEP PMID:11120573
- Vegfa (vascular endothelial growth factor A): acts upstream of or within, ISO

Further genes annotated to more specific terms (6):
- Bak1 (BCL2-antagonist/killer 1)
- Bax (BCL2 associated X, apoptosis regulator)
- Flt1 (Fms related receptor tyrosine kinase 1)
- Hmgn1 (high mobility group nucleosome binding domain 1)
- Kdr (kinase insert domain receptor)
- Mir23a (microRNA 23a)

GO term: post-embryonic camera-type eye development
The process occurring during the post-embryonic phase whose specific outcome is the progression of the camera-type eye over time, from its formation to the mature structure.
Identifier: GO:0031077
Synonyms: post-embryonic camera-style eye development
Parent terms: is a camera-type eye development; part of post-embryonic development
Child terms with annotated genes: post-embryonic camera-type eye morphogenesis (6)
